Factor: smc-6 (Structural maintenance of chromosomes protein 6 homolog smc-6)
Species: Caenorhabditis elegans
Database: ChIP-Atlas target genes
Method: ChIP-seq peaks within 1 kb of the transcription start site, averaged over public experiments; at most 1,000 genes are listed

Genes ranked by mean peak score (1000):
atx-2 ecps-1 mlcd-1 C46F11.4 sre-1 B0495.9 C55C3.8 spe-48 spgt-1 C26H9A.3 vps-39 frm-5.2 fld-1 dnj-29 ndua-2 trf-2 rnf-121 C16C10.4 mec-6 ears-2 uncp-18 W02D3.4 W02D3.13 hsp-60 Y22D7AL.10
plrg-1 K05C4.7 ccdc-47 unc-85 tre-1 dad-1 set-25 F44E7.4 F09E5.8 sas-5 piit-1 smg-2 haf-6 gly-13 B0416.7 npp-18 cpf-2 Y48G10A.2 usp-4 swsn-3 uba-5 clec-53 tasp-1 rnf-113 K01G5.10
pbs-5 npp-8 pgap-1 ima-1 dvc-1 math-33 erfa-3 clec-223 Y80D4G.2 hxk-2 cdk-9 pvf-1 Y39A3CL.7 rps-28 Y41D4B.4 rab-19 Y62E10A.23 Y62E10A.20 rtfo-1 K09G1.1 dlst-1 Y105C5A.10 ubc-6 aka-1 Y8A9A.2
nmad-1 hach-1 mtss-1 mig-22 Y20F4.4 chmp-7 T24B8.7 rpn-7 F49C12.9 arf-6 Y116A8C.9 fbxc-44 C16A11.2 F39G3.3 Y57G11C.8 Y62E10A.3 Y61B8B.3 sao-1 algn-13 R10D12.13 F37F2.2 krr-1 gei-6 R148.3 let-504
srrt-1 T02E1.2 spd-5 npp-6 sre-47 klp-18 cogc-2 lsm-3 atg-18 mrpl-39 gly-7 znf-207 him-17 aakb-2 Y47D3A.14 spt-16 lpd-6 dscc-1 F02E11.7 clec-9 mrps-34 cisd-3.1 C55A6.10 C55A6.1 spcs-2
mrg-1 mel-46 lsy-13 hpo-29 ubr-4 ssb-1 Y57G11C.1130 rnp-6 rde-10 nep-26 mdt-22 his-56 his-55 his-46 his-45 clpp-1 his-66 his-65 his-58 his-57 his-47 cyp-31A2 C04A11.5 ran-3 C26D10.3
Y62H9A.7 B0035.21 npl-4.1 F59E12.6 F59E12.15 ubc-12 rbm-3.2 rbm-3.1 his-6 his-5 his-39 his-64 his-63 tbg-1 rpac-19 B0284.3 T13C5.6 C14F11.7 T22F3.2 klp-6 his-18 his-17 frpr-13 Y71A12B.12 F55C5.17
sto-4 spn-4 spe-39 sre-23 fbxa-75 rpl-35 T09F3.2 egas-1 npl-4.2 eif-3.L mai-2 his-50 his-49 his-28 his-27 K06C4.1 F07B7.8 Y51B9A.5 clec-264 ndua-1 F31D4.5 rpl-14 ril-1 hda-1 ubc-9
F29B9.7 F29B9.5 ubc-7 immp-1 gbf-1 snf-7 rgs-8.2 Y54E5A.5 srt-28 frm-7 C24B9.3 nssp-37 Y76B12C.6 mvk-1 bmy-1 F09E5.11 Y23H5B.3 mog-4 col-181 T04B8.1 atg-3 Y55F3AM.9 rrsr-1 F55A11.6 nhr-247
asp-19 mog-5 fbxl-3 spat-3 Y1A5A.1 C36E8.6 T26E3.5 T26E3.4 slc-17.6 mdf-1 his-68 his-67 his-41 alg-5 nmt-1 his-48 suca-1 saps-1 raga-1 egg-5 age-1 tyr-5 pqn-79 pqn-76 rpl-13A
lias-1 ztf-3 gst-18 gst-17 tag-340 nhl-2 smgl-2 Y37E11AM.2 hrpf-1 clec-122 czw-1 F20D12.12 ostd-1 otpl-1 nars-1 trap-3 sec-61.B dnc-3 cdk-14 wdr-83 Y105C5A.1272 Y105C5A.1268 sec-6 srj-38 T25D1.3
agns-1 sec-15 C28G1.2 eif-3.I abtm-1 rpt-3 lin-42 W07G1.1 maa-1 C18D11.3 F28F9.3 srg-34 his-54 his-53 his-52 his-51 his-22 his-21 his-20 his-19 lmp-1 Y37D8A.8 F55B11.5 gcy-33 cpr-9
pdl-1 his-8 his-7 srpa-72 F08D12.12 his-40 his-38 ubxn-6 ragc-1 eif-1.A Y24F12A.1 H06H21.37 srh-246 ent-6 Y50D4A.5 Y50D4A.1 F36H2.4 F39E9.14 rpl-3 cfim-2 cku-80 R07E5.7 mdt-26 ift-43 fut-3
phf-10 nhr-15 cht-4 pcrg-1 E04F6.6 smc-4 rgs-8.1 F35G12.7 ubc-18 R01H2.8 faxc-2 Y48C3A.20 K08F11.1 set-16 drr-2 C16C8.10 C04A2.15 dock-11 F22G12.4 hmgr-1 F08F8.9 F08F8.10 rbpl-1 nssp-50 col-52
chst-1 C41C4.9 zipt-11 rpa-4 ttr-57 his-4 his-3 F46B3.23 bet-2 spcs-3 lin-36 K12H4.6 K12H4.5 K12H4.3 mcm-3AP hut-1 rgr-1 gpr-2 ZK1248.17 H41C03.3 F54D10.5 npp-2 nbet-1 mei-1 Y59E9AL.36
ZC395.11 cept-2 F21H12.3 clc-23 Y60C6A.2 Y60C6A.1 etfr-1 F13H8.2 mlc-7 F14F7.5 rpt-6 his-72 his-62 his-61 F54B11.11 pqn-51 pqn-27 K11D12.14 E01G4.3 apa-2 wrt-3 srbc-60 srbc-59 memb-1 cye-1
his-44 his-43 his-16 his-15 his-12 his-11 F41H10.3 Y43F8B.2 suds-3 rmh-2 pdhb-1 dyf-3 his-60 his-59 his-2 his-1 thoc-7 tba-1 cox-5B ZK858.6 vha-9 srh-291 mrps-28 atp-2 C34E10.12
C34E10.10 D2062.1 tads-1 srh-19 sms-2 math-46 cacn-1 arr-1 pqn-91 snx-17 gst-27 gst-26 hsp-3 C15H9.5 F13C5.2 rpt-5 rad-8 cyn-11 T01B7.5 T01B7.13 nra-3 mix-1 clec-12 R06F6.12 Y53C10A.6
serp-1.1 unc-84 pqn-90 Y54B9A.1 xnp-1 T26C11.2 wrb-1 Y50D4A.6 T24B8.3 rbx-1 ets-5 ZK287.7 npp-16 ndab-1 C27C12.4 C27C12.1 srx-125 enu-3.1 smrd-1 R12A1.3 nlp-4 F59C6.18 tmed-10 his-34 his-33
his-30 his-29 Y82E9BR.18 spat-2 nhr-141 mecr-2 str-52 srbc-20 M70.1 idh-2 C34F6.7 C34F6.5 clx-1 myrf-2 twk-5 rol-1 rbmx-2 C53H9.4 C30B5.2 B0205.1 Y71A12C.2 F10E7.5 crh-2 npp-19 gtsf-1
R03H10.4 panl-3 arl-5 F07F6.8 rfgp-2 F07F6.2 fbxa-141 C15H9.4 ints-8 Y65A5A.1 C02F12.8 mpk-2 mdt-1.2 grld-1 dhhc-10 cox-6C M02F4.2 F47B7.2 cbp-1 abu-5 mrps-18B prp-9 snt-3 nrd-1 iff-2
eaf-1 F54C9.14 F44E5.4 rif-1.1 F11E6.10 teg-4 W04A8.6 wdr-48 sel-5 F38A1.8 F35G12.12 madd-3 fbxb-106 Y39E4B.6 D2096.7 mek-5 C37A2.8 epn-1 drap-1 aagr-3 ruvb-1 Y47H10A.4 ile-1 eif-2D ndub-5
eif-3.G ztf-17 Y59A8B.24 neto-1 wee-1.3 scrm-6 Y60C6A.3 Y53C12A.6 Y53C12A.11 W03H9.2 taf-10 pqn-78 nduf-9 his-9 his-26 his-25 his-14 his-13 his-10 fkb-6 Y53G8AL.4 K03B4.2 F31D4.2 his-32 his-31
hil-7 kola-3 imp-2 enpl-1 eat-16 M01H9.5 vha-13 rpn-11 K07D4.2 sre-13 kin-29 W09G12.9 sup-46 nhr-255 crh-1 arp-1 aqp-9 mrck-1 daf-19 fem-1 drp-1 F28H6.7 vps-37 gst-10 cpt-2
T22F3.12 C08F8.9 pfs-2 agl-1 hsp-16.11 hsp-16.1 T27A8.7 ZK154.4 epg-7 F09C8.2 cblc-1 ZK546.2 ZK546.19 Y13C8A.1 scpl-3 nhr-121 citk-1 R11.4 miz-1 adm-2 smrn-1 T26G10.1 vps-25 lys-10 lin-46
R186.8 R186.3 F56H6.2 tos-1 W09G10.9 C09B9.7 rpa-2 tag-294 srbc-83 egl-30 Y53F4B.26 xpo-2 polk-1 nol-14 gpr-1 M04B2.7 R11A5.6 nrde-2 eif-2Bgamma atad-3 K07E3.1 dos-1 W01D2.3 syd-2 set-20
cct-5 atf-7 F25F2.1 C06A6.2 snr-6 rsa-2 met-1 lin-59 fbxa-221 elk-2 Y49E10.16 C43E11.12 ogdh-1 haf-9 B0511.11 duo-3 T27A3.8 tlf-1 cdk-8 K04F10.7 C14B9.3 skpo-1 F14E5.2 rpia-1 F45E12.5
cnep-1 B0280.9 nog-1 T07A9.15 C09E7.7 K05F1.6 his-73 W09H1.4 W09H1.3 F59A6.11 F41F3.8 F41F3.3 vps-50 hmg-1.2 cey-4 Y7A5A.24 wht-3 har-1 nhr-32 C36E6.2 srx-68 sax-1 hyls-1 hpo-9 Y39G8B.2
T13G4.4 tmem-24 R11G1.2 Y18D10A.4 spe-15 F28H1.5 nurf-1 rpn-13 rpl-9 nkcc-1 lpd-7 let-767 C56G2.9 dars-1 ctr-9 algn-7 twf-2 nuo-5 bath-38 Y45G12B.2 W04B5.5 W04B5.3 F52H3.11 C31E10.6 C31E10.5
C01C4.3 pbs-3 nfya-1 lsd-1 C15C6.3 pbs-4 inx-3 ent-1 txdc-9 popl-1 nfm-1 mrps-17 elpc-4 anmt-2 C26B2.7 atgp-2 epc-1 ZK643.5 ZK643.2 Y111B2A.12 twk-48 tdp-1 set-4 hsp-6 coel-1
M70.5 F44G4.3 C52B9.4 C37H5.5 C35B1.2 usp-48 mdl-1 ftt-2 F30A10.9 uaf-2 itsn-1 ppm-2 let-526 sld-2 larp-5 gtnt-47 zfp-3 pqn-15 madf-8 gsr-1 fkb-7 drr-1 T07F12.2 ndua-7 C36B1.9
B0511.12 sqv-4 Y75B12B.11 pmpl-1 pqn-87 Y53F4B.7 eif-3.B swsn-7 lit-1 B0205.9 Y51H4A.25 tub-2 dnj-7 Y71G12A.5 fbxl-4 F47D12.9 rgs-6 Y20F4.8 VB0393L.2 F54E12.2 F23B12.4 mma-1 cdc-37 W08F4.3 F54D5.5
fbxa-36 M01G12.10 thoc-3 spd-2 gras-1 cnk-1 arle-14 acs-13 abi-1 F32H2.10 F30F8.1 B0336.13 T22C1.11 R13A5.7 K05C4.8 sri-16 col-85 hil-3 F46H5.2 F18H3.1 pxf-1 fbxa-78 fbxa-151 ins-39 pdi-2
bath-39 slc-30A5 rer-1 nxt-1 apm-1 ZK816.3 Y39B6A.34 nol-53 Y105E8A.2 F46C5.9 C02B8.6 AC8.3 AC8.11 AC8.10 wdr-5.1 Y61A9LA.12 F28H6.6 xbp-1 ppat-1 hmp-1 F35B3.3 rpl-5 col-38 chd-7 act-4
wip-1 larp-1 fbxa-12 ptc-1 gpb-1 T09B4.5 smvt-1 F44E5.17 fbxl-2 teg-1 mcm-10 sdz-19 nas-10 dpy-30 rps-3A ifet-1 abu-15 Y54G2A.26 Y52B11A.8 sra-12 cey-1 F31E3.6 sem-5 enu-3.6 dmd-9
ugt-24 nhr-47 gex-2 dnj-19 ZK1321.4 F25H9.2 C49A9.6 gst-39 F58D5.5 nhr-48 sup-26 snr-4 let-70 klc-1 atg-7 F57G12.1 smut-1 isw-1 irld-1 Y38A10A.7 F08G2.8 srh-71 T10D4.6 M163.1 trap-2
sri-5 rsr-1 ile-2 Y62H9A.9 erd-2.1 M01D7.9 C50F7.5 spc-1 abu-8 col-96 puf-9 hsp-16.49 hrpk-1 atat-2 C06H5.14 smo-1 cdk-11.2 K12C11.7 supr-1 sas-4 prx-1 fnta-1 dnj-28 cogc-8 agef-1
F10E9.11 F10E9.10 mgrn-1 brc-1 Y17D7C.2 unc-58 trpp-9 clec-174 M60.6 Y54G11A.2 Y24D9A.7 F30B5.11 nxf-1 C15H11.11 lmtr-3 atp-5 strt-7 vem-1 ttll-4 snr-5 riok-2 epg-8 egl-17 cuc-1 bag-1
ZK622.4 Y81B9A.2 Y4C6A.3 W04G3.5 vha-12 eef-1A.2 nefr-1 sep-1 hrpa-1 F42A6.6 sav-1 col-72 tufm-1 srv-11 nhr-1 mboa-6 fshr-1 dyf-2 dph-3 dcaf-1 cul-2 aqp-10 Y49F6B.19 smap-1 pkhm-2
tass-1 H20E11.3 C18B12.4 ubql-1 set-3 pdi-3 bud-31 Y70C5C.1 erd-2.2 dpff-1 F11A6.16 vps-33.2 utx-1 sftd-3 pfn-2 mig-38 gcn-2 dnj-8 Y81G3A.1 F40F11.3 eco-1 ndub-3 sec-62 col-185 sucl-1
